Organism: Homo sapiens
Source: DisGeNET, all sources
Class: Neoplastic Process

Score 0.3 or more (2):
- APC (APC regulator of Wnt signaling pathway)
- DEFA5 (defensin alpha 5)

Score below 0.1, mostly text-mined (118):
MUTYH, TP53, KRAS, MRC1, CD44, CTNNB1, MTHFR, BCL2, CDX2, DNMT3B, IGF1, LEP, MGMT, MLH1, MMP9, ABCC1, MYB, PTGS2, TIMP1, UNC5C, GDF15, RASSF1, CCAT1, NAT2, ADH1C,
ALDH1A1, ALDOB, ALOX5, BAAT, BCL2L1, CALR, CBS, CD28, CDKN2A, CSNK1D, CX3CR1, DHFR, SLC26A3, ERBB2, ERCC2, ERCC5, ESR1, ESR2, VEGFD, FLT4, FOLH1, MTOR, UTS2R, MSH6, HIC1,
HIF1A, IGF1R, IGF2, CXCL8, IL10, KDR, MMP2, MMP7, MMP13, MMP14, MSI1, MT-ATP8, MT-CO1, MUC1, MUC2, MUC3A, MUC5AC, MUC6, MYC, NTS, PLG, PLK1, TAS2R38, PTEN, RPE,
SATB1, SFRP2, SLC10A2, SRC, TRIM21, TGFB1, TYMS, VDR, VEGFA, MFAP5, SLC14A2, SRPX, CUL2, CUL1, EIF3A, CFLAR, PER3, BCL10, SLC16A4, DCLK1, ADIPOQ, ABCG2, GPA33, POPDC1, SIRT1,
RMC1, FOXP3, IL23A, TLR9, MUC3B, MARCKSL1, WLS, MUC17, IL23R, CCDC66, PLA2G2C, MIR155, MIR21, MIR29A, ZG16, HULC, CCAT2, H3P10

Disease: Adenomatous Polyps
UMLS: C0206677
